# EGR4 (early growth response 4)

Organism: Homo sapiens
Source: DoRothEA, low-confidence levels D and E
Confidence scale: A (highest, curated) to E (lowest, predicted from motifs or co-expression)

Confidence E, positive mode of regulation (476):
PDYN SLC25A25 MADD TMEM235 ERG UNC45A ACVR1B VAV2 FAM216B SEH1L GH2 ING2 KCNQ2 SNAI3 TTYH3 OFD1 PTPN11 RUNDC3A RARG C1QTNF4 CACNA1A RNH1 BPIFA3 MYO15A CNTN4
CHID1 CHAF1B CREB3L4 GAS2L3 TNFRSF12A BAIAP2 SYT3 CIMIP1 SEMG2 NOTCH3 DSE MGAT4B PDE4A MLIP RTBDN LRTOMT TBC1D21 FNDC5 PPFIBP2 TENT5C VCF1 ELAVL4 DERL3 GPR6 PAK3
FSCB PGD EP400 RAB1A ITPRIPL1 PRELID2 DEFB123 ATOSB PCLO PCGF3 TMEM196 C1QL4 FAM174C PARD6B PSIP1 CRYBG1 TOM1 WBP4 LYSMD2 CMTM6 HBM FAM131A C2CD4B MYO9A AVP
EYA1 GOLIM4 ZNF671 TBC1D22A CCDC180 DNALI1 PDE7B ANXA5 AKAP11 GABRA6 IL2 DMTN TMOD2 WDHD1 SLC12A5 SIN3B TMEM217 BRD2 HLF ZNF354A UCHL3 SLC39A3 TP53I13 TBX6 ANKRD30A
MSTO1 EGR1 NOL4 ADAM30 SLC25A33 RNF113B SLC50A1 C1orf50 PTCH1 CAPZB IGFBP4 AXIN1 KDELR3 FAN1 RNF157 PRMT8 REL SETX FYN MTNAP1 IFNGR1 PEX10 SLC2A4 CNDP2 PAK4
C2orf80 ILDR2 PTPRN TNF POLR3G DNAJC5 HOXB13 INAFM1 NPTX1 PRR14L SARM1 KMT2B ECE1 GGPS1 ARID4B P3H1 CCDC28B MYH9 U2AF1 ATXN2L GATAD2A IQCC SLC39A12 DUSP2 TRPV3
OTUD6A ILF3 PLPPR5 LAP3 ADGRE3 ALOX5 SUSD4 KIF13B HNRNPLL ZNF667 CCL11 SFXN2 NR4A1 ALDH2 SLC22A6 SLC39A1 SPMIP5 RGS12 ZNF821 UBE2I EPHB1 LGI1 GAN RPL22L1 CLC
PRUNE2 BARX1 PPP1R17 COMMD6 NAIF1 FAM47E MACIR GPX4 MAGEA2 ARL3 XK ZBTB25 CGGBP1 TLE3 CPPED1 LMBR1 ZCCHC12 JADE1 FAM120B AKR1D1 API5 HAS2 GARIN6 OBP2B EHBP1
CCDC3 ZFPM1 SYT5 SYT4 LHX1 RGS7 SLC32A1 SPMIP9 TNIP2 NEUROD6 FBXO39 MPP2 STX4 USP8 CNOT2 CDCA4 PMCH SPZ1 SEMA5B CBFA2T3 UAP1L1 NEURL4 APLP1 STARD8 ADAM2
ZFP36L1 SSX7 IRF2BP1 BPGM NCOA4 MALSU1 AUNIP FOSB H6PD NEURL1 ECI2 CACNA1H SALL3 EGR3 CSN3 ABR ASXL2 SF3A2 SENP8 MAMLD1 PTGR1 TXN2 NYAP1 CCND3 PHF2
OTOS FAM107B CYLC1 COLGALT1 CTCFL DEGS1 MAEL SOCS4 FAM163A IL1A SNAPC2 TRIB1 NPEPL1 IRX5 TRAF1 SIX6 GJA3 ALKBH6 CACNG3 INSM1 TH SMYD5 FSHB PFKP STATH
BRAT1 TMEM134 LENG8 LRRN1 PLEKHJ1 RPS6KL1 FGF22 IFT88 LSM14B ZC2HC1A STK32C PLCD1 PRR3 SC5D ADAMTS13 CAPS2 BZW1 TRPC1 CASP9 EGR2 BEX1 ZNF436 GARIN5B CAMK2B CCER1
TSGA10 PLEC KCNMB4 UNC5A MAGEA3 DLGAP4 ELP5 TEX10 CES1 THBS1 ATP6V0A1 CBARP PKD1 STMN3 TRH IQCF3 MRPL30 VSTM2B CACNG2 CDC42BPG HTR5A RPUSD1 POLM ZNF581 VSTM2A
ZNF575 KEAP1 RORA FOXF1 ZDHHC17 EEIG1 WDR81 OTX2 DCAKD KLF17 OBI1 DDX43 SNTG2 SIX3 FNDC7 WRNIP1 MOV10L1 BARHL2 LRRC27 SMYD1 MAPK8 SLC25A20 EXOC6 PPP1R2C NAF1
SARS1 SPG21 YPEL2 CASP7 AGAP1 RSPH10B MBLAC2 ST3GAL5 CTDNEP1 APEX1 HBEGF HSD17B4 CACNG7 ANGPTL4 PTGER2 NR4A2 IGF2 TRNT1 HIVEP1 MMD2 ZDBF2 WNT7A VWA1 ZBTB1 NGB
PTH CETN3 RNF212B FBXO11 PDLIM7 GMIP MTX3 SLC16A3 B4GALT1 GIGYF1 RNFT1 PDZD4 GGN STX1B CELF3 INCENP MKI67 REV1 PIBF1 QTMAN NPAS4 HAS1 ANK1 COX5A ADAM17
CCNB2 NEUROD1 KCNK9 STAT1 TUNAR RTL8C ETV2 SLC12A7 PRKCG ARRDC1 CLMN DUSP5 HES6 MAGEA6 UNCX GPR157 THOP1 TMED1 RIT2 MAN1C1 ATAD2 ZNHIT2 H3-3A TBATA C2orf15
CEP72 RASGRP2 SLC52A2 FOXL1 CTDSP2 ATP8A2 MAST1 RTF2 GLIPR1L1 PPP2R5C CERS4 RINL SCIN ARRDC2 GNL1 CHTF18 CREB3L2 DDAH1 OBP2A MYO1B OSBPL2 DACT1 TTC21B CTDSP1 TMED9
DUSP23 NFKBID TMEM131 SOHLH1 MYOD1 HNRNPD MMGT1 PRSS12 GLRA2 LHX3 CDK5R2 RNF145 PRC1 CARS2 C1QTNF6 DPF1 PPP2R3A IRGC PCSK1 EEF1A2 HCRT BMP8B LSS ZNF354B FBXL6
ADCY5
